Gene list: SOX8
Species: Homo sapiens
Database: Harmonizome dataset JASPAR Predicted Human Transcription Factor Targets 2025
Description: SRY (sex determining region Y)-box 8. This gene encodes a member of the SOX (SRY-related HMG-box) family of transcription factors involved in the regulation of embryonic development and in the determination of the cell fate. The encoded protein may act as a transcriptional activator after forming a protein complex with other proteins. This protein may be involved in brain development and function. Haploinsufficiency for this protein may contribute to the mental retardation found in haemoglobin H-related mental retardation (ART-16 syndrome). [provided by RefSeq, Jul 2008] (NCBI Entrez Gene Database, 30812)
Link: https://ncbi.nlm.nih.gov/gene/30812
Set type: transcription factor
Association: target gene-transcription factor associations predicted using known transcription factor binding site motifs
Measurement: association by computational motif search

Genes (2500):
H3C7, H4C15, SPDYE8, OPN1MW3, HSFY2, BANP, CDY1, CDY2A, CLEC1B, RPL5, HEPACAM2, SMIM19, FLAD1, PMEL, CHST11, ANTXR2, SLC35G1, DEFB109B, PRDM1, TAAR6, TMPRSS11F, CAV2, ANKDD1B, LRP12, PNLIPRP3,
TINAGL1, EIF4EBP2, PTPMT1, SLAMF7, CLEC1A, LRRC66, DLC1, SPANXA2, SLCO1B1, STEAP2, SEPSECS, DEFB126, CDPF1, PCDHGB5, PROM1, FCGR2B, TAF4B, MRPL4, BEND2, RBMXL2, EHF, CRIPTO3, RANBP17, CRTAM, FMC1-LUC7L2,
GEMIN4, SOX5, GPR15, BUB1B-PAK6, BPNT1, CABS1, GLYAT, LMO3, OR4F17, STAT2, PSMD1, C4BPA, OR8K5, OR6C3, MRNIP, ZNF765, THBS2, RRH, KCTD3, SOS1, LEPROTL1, LILRB1, RNF212B, DEFB108B, EXOSC8,
MICA, ZNRF1, PSMA8, NR2E3, GMNC, OR10J5, UGT3A1, LRRFIP2, ZNF268, SPINT2, FCGR2C, PPARGC1A, ZSCAN9, VWC2, SNX27, IDS, SSR3, PKIG, ATIC, TMEM39B, SPDYE11, NQO1, ADAMTSL1, AIFM2, PI4K2B,
SPDYE12, TSLP, FOLH1, KLRC4, DEFB134, OR2J3, CAPN13, CLCA4, RAB40A, PCSK2, MPV17, PNKD, CD84, BCHE, OR5M9, ZNF532, LDLR, LRRC9, PDE1A, NUDT4B, SERPINE3, TTR, PCDHB12, SSX4, FOXP2,
MED23, POU5F1B, FAM81B, SLC2A11, EXTL3, PRIM2, STRIP1, HMSD, FAM3C, S1PR1, OR2M3, TENT2, FAM110B, COBLL1, TRIM58, C1GALT1, BAZ2B, DEFA1B, DEFA1, VRTN, ABCD4, OR1N1, ROPN1B, OR5I1, RAP1B,
FANCM, FAM229B, OR4S2, GPR34, THSD4, KRTAP6-3, CLEC4G, MFSD11, KRTAP20-2, FANCG, NUDT19, H2AL3, ABCA1, TARP, RBM19, LPGAT1, NPS, OR1C1, PCDHA6, CFH, RPN2, ZNF577, ADH7, POLR3H, SLC38A1,
OR8H2, AFF1, CBR1, CDC73, BHMT2, CYLC2, RGS21, KRTAP4-5, STX8, CFAP52, INPP1, LRRTM4, FBN2, PMPCB, WTAP, ZFAND6, SLC7A13, CYP4Z1, KRTAP10-11, GALNT15, METAP1, CHRNA6, TAFA2, SPANXB1, RUNX2,
AP1AR, OR8U3, CPM, GRIK5, SLC35A3, TNFRSF13B, REG4, RPS27A, DSPP, SSBP1, ZNF575, PAFAH1B1, SLPI, CDC42EP3, HIGD1B, DCK, WFDC11, ZNF546, VTA1, EMC4, CENPS-CORT, BTN3A3, MCMBP, SEC23IP, TNKS2,
ARMC3, IRF1, TLR8, NSA2, MED25, PTHLH, ECM2, ARTN, NDUFS3, KLF6, SMPDL3A, LETMD1, TP53BP1, PROC, CHD9, STK36, RNF25, MALRD1, MCF2, KPNA5, KLRC4-KLRK1, NBPF6, FMN2, H2BC4, OR6C70,
ZSCAN16, FETUB, DSG4, MS4A3, ODAM, ABCA10, ASCL3, TTC8, OR13C2, BMX, RPS20, OR10A7, SAMD7, MOGAT1, RBMS3, OR2L5, LRRC37A3, EPC1, MMAA, CSGALNACT2, GASK1B, GPR65, TRUB1, OR4K14, AREG,
FGF12, KLRC3, DEF8, ARL13A, MDFIC2, NLGN4Y, GPR22, PYROXD1, SELENOP, OR4L1, PPP2R3A, OR2T10, HNRNPA1L2, GLRX5, LRRC2, KRTAP19-6, CCR6, STRADA, ZNF366, PLSCR2, OR51F1, OR10X1, SHF, PRPF38B, OR10A2,
ZNG1E, CEBPZOS, GPR82, DEFA3, PCDHB5, SFT2D2, LTBP1, SETDB2, NUTM2D, NUTM2B, NUTM2A, OR6K2, ST8SIA1, PCDHA2, NAALADL2, HECTD2, PKN1, RADX, TRIM73, ABRACL, KCNN4, ENPP3, SGCB, CCDC18, GPRASP1,
MMP7, ZNF561, MARCHF7, OR5P3, FOLR3, PXDNL, YJU2B, EIF3F, TUBG2, ANKFY1, ZNF391, GOLGA1, ZNF674, MYRIP, CCZ1B, CYP2C8, DLX6, TMEM212, OR1L8, CA3, MMP10, CHURC1-FNTB, ARPP21, ACTN2, ATL1,
TRPC5OS, MOCS2, SMARCAL1, ABCG1, AKR1E2, SNRNP48, PFKM, EPN2, RPE65, MSR1, NBPF19, TOX4, TNFSF18, FBXO16, ADAM15, TMEM167A, MED12, KCNJ1, RARS2, ORC3, FGB, OR2T5, SLC7A2, MAB21L2, SETDB1,
SULT1C4, MRPS5, CSNK2B, NDNF, FAR2, GPHN, LAMB4, POLR1B, USP26, UPB1, ZBBX, UNC13B, DTX4, OR13C8, ARMCX5, GDI2, ABCA6, PSMF1, TERB2, GPX2, BTN3A2, MAP1B, LHFPL2, ACOT12, PYDC2,
DUT, IGFL2, RGS18, CCR5, LGALS3, PPIAL4E, WDR41, ASB17, MGST3, TBC1D17, SFRP4, PTH2R, CCL16, LPO, SSX5, CRACR2A, SMAD1, COA6, ZDHHC20, MAP2K5-DT, KLRF1, FKBP1C, FDCSP, SPACA5B, NCAM1,
GPR171, NOS1AP, SRFBP1, CPHXL2, MOV10, ZIC1, ARMS2, CTSV, CDH19, DNAH6, SMC6, KCTD18, ZC3H11B, AKNA, PEX13, ALG13, AEN, RDH16, COL21A1, VN1R1, DEFA4, DIRAS2, TAS2R8, DLEC1, RNF122,
AHCY, CFAP299, GMNN, KRTAP9-1, TP63, LARP7, ZGRF1, CMC4, DYDC2, CFLAR, SLCO1C1, ARL14EP, TRAM1L1, SH2D3C, SOX6, HSD17B6, PDCD2L, RB1CC1, NELL2, TMPRSS2, JPT1, FPGT-TNNI3K, KRT13, SIAE, VPS25,
NAA35, RXFP2, GYPE, MGAM2, CCDC192, CSDE1, CSN1S1, ZSCAN26, MUSK, SPNS1, CRYAB, UGT2A3, TASL, TMT1A, SLC35F1, MRPL47, NDUFB5, MGAM, CADPS2, TRPS1, TMPRSS11B, ZNF331, CUTA, FANCI, ABCF1,
ZNF91, RHOB, RPS4Y2, NMBR, TCEANC2, PDCL, GLRX, SPATA16, TCEAL6, SH3BGRL, HMGN5, CCNB3, CLEC4C, PRPSAP2, TMEM165, IL1R2, MMP12, DEFA6, ACCSL, MFAP5, SYCP2L, OR4D11, CEACAM6, TMEM174, TMEM236,
SCML1, TTC5, OR52B4, LAMC2, HABP2, RSRC2, ZBED6, ZC3H11A, TIMD4, PGBD1, SCN1A, OR13A1, RPL3L, CGN, ACP7, PLPP6, NR2F2, OR8D2, MTRES1, ANGPTL1, TJP2, IFT22, YWHAB, WDR70, CARNS1,
FNDC3B, BMP3, MMP28, TJP3, ZSCAN25, SPDYE17, SERPINB10, GATA6, PALS1, TNFRSF19, RBL2, ZNF30, GZMK, OR11H1, OR11H12, RSPH9, GSTA5, IL9, ASB18, BTN1A1, PCDHA7, PTP4A1, TAS2R7, SENP8, MAPRE2,
ZNF554, GJE1, TGIF2LY, TGIF2LX, GBP7, DTNA, MOGAT2, COL28A1, KRTAP25-1, DMD, TAS2R20, OR56A5, CCDC60, POSTN, CABP5, OR14C36, PPIAP39, ZFP69B, LRRC43, TEX47, SCGB1C2, OR5K3, RFX5, BARHL2, OR4A5,
SMIM17, MMRN1, RAB18, NUTM2G, FBXO21, ANKRD37, CHAC2, DEFB113, VWA2, DGKH, LRRC18, IFNG, HEXB, LYRM9, TM4SF4, OR2T7, MGAT4C, DEFA5, GALNT3, PCM1, TAAR1, FBXW10, YY2, HTR1E, IFT88,
ABHD5, TET2, MYT1L, ASDURF, SEC14L2, EQTN, CR2, CHD9NB, CUL5, GRXCR2, GDF3, RPAP1, GPR87, ZSCAN5A, SUGCT, PATE4, SGPP2, KCNE2, OR52B2, FOLR2, OR5D18, SPANXN2, CCL18, STX19, ATAD1,
SLC10A6, LIN28B, OVGP1, SMARCAD1, F2RL2, SDCCAG8, UBE2E3, PRAMEF9, PRSS48, SLC1A4, SLITRK4, GOLGA8B, POLR2K, CTXN3, CATSPER2, AKR1C4, IQCJ, LRRK2, FOXD4L5, VWF, UGT8, VGLL1, MRPS33, PRDM9, ATAD2,
STATH, OR4C13, TMEM154, OR2K2, CCDC54, C4BPB, TECRL, VRK1, STRBP, GUF1, RALYL, GPRC5A, SLC9C2, FBF1, SLC9B2, USO1, OR4C5, PCDHB11, ANKRD53, SULT1C3, ITPRID2, CECR2, HAUS2, ADGRF4, VSIG2,
SLC25A46, CCDC81, IBSP, KIF20B, TMLHE, COG6, INSIG1, AKR1C1, ANKFN1, PSMC2, ERGIC2, OR2L13, AAMDC, TM4SF18, RNLS, KRTAP9-4, NDUFB7, SLC5A12, PELI1, PCDHB2, TEX50, PPP1R3A, SORBS2, HTN3, AMPD2,
EPHB1, OR10G6, ALDH1A1, NCKAP1L, RFXAP, CACNA1D, PRR23D2, ZAR1, HLTF, SHOC2, PARP9, R3HCC1L, GPX6, USP30, SMR3B, UNC45A, OR4N2, NME9, SPINK7, CMKLR1, KRCC1, KGD4, MAP2K4, OR2B8, P3H2,
DHRS7, SNRNP27, AHNAK, ACSM6, SPMIP2, HTN1, SCAP, YPEL4, SYNGAP1, ADRM1, ACSS3, PPP1R2C, ZSCAN2, PLEKHS1, AMY2A, OR4D9, OR12D3, FAM13B, OR11H2, CRYBB2, KLRK1, MAGEA11, DBX1, LYZL1, ABCC2,
FIGN, RNPEP, VWA3B, PCDHB6, PCSK1, MECR, SHISAL2B, SPANXN4, PALMD, SPATA31D4, SPATA31D3, PCDHGA10, TCP11, ZNF22, YIPF6, LRRTM3, MTERF3, RAB9B, PBK, KRTAP9-7, SRY, CHGA, TENT5D, WFDC10A, MYH2,
XRCC4, P2RX3, KIF2A, S100PBP, LCA5, LHFPL7, DRC8, GLMN, ZNF185, CWF19L2, GLRX2, OVCH2, RPL32, SCYGR7, PDE11A, SPANXN1, NWD1, MINDY1, PRUNE1, NPIPB6, MMP13, SEC24D, TRAPPC8, DDX49, RAB33B,
PLAU, PRKG2, OR4A47, ADAM20, CCDC160, HSPB9, CLRN1, ZNF551, NPIPB9, OR2T8, TRPV1, OR52D1, APOBEC3A_B, RAB30, IFT43, PKIB, SERINC1, TMEM94, PACRG, OR9H1, NLRP10, ANKUB1, ABCB1, STARD3NL, CCAR1,
DMRTC1B, ALDH1B1, F9, ERCC6L2, SLC6A15, LRRC72, ARHGEF33, SAP30, ARHGEF9, SLC39A10, SIRT5, BRIX1, AGAP4, CAMKMT, PREPL, FCGBP, ATP6V1G3, FGA, CCDC159, DFFB, RNF7, COL15A1, HYAL4, ARSL, NLRP9,
KIF2B, CUX2, ZNF224, TEAD1, ACADM, TAF13, HTR2B, TOMM20, GNPDA1, TRAPPC2, OFD1, TPD52L3, OR6B1, CCDC70, KLK11, SOCS4, OR2A14, DEFB132, BCO1, H3-3A, GABRA3, CHP2, DMGDH, LMAN1L, TSPAN19,
SUFU, LRRIQ1, ZDHHC23, PREX2, HEATR1, ETV1, IGFBP6, GPC6, NPM1, DHFR2, ECRG4, PLAAT4, SLC35A2, CDX4, OPN5, SCN3A, RAMACL, SLC13A1, SLC5A4, ATAT1, MYH4, TRIM59, SMIM20, DCLRE1A, SPATA21,
RNASE6, ACSM5, ZNF98, OR10H4, EMCN, MESP2, LAPTM4A, OR8U1, FGD6, PTPRC, SANBR, ADSS2, NPAT, KLHDC8A, RMND1, CRYBA1, IQCJ-SCHIP1, OR51A2, CBR4, STMN1, FILIP1L, OR51G1, DSCAM, ZNF428, ZNF679,
CHRNA1, SRPRB, COLEC10, LZTS1, CCR8, RFPL4B, PCDHGC4, NOPCHAP1, PMVK, GIMAP4, GPHRA, MACO1, TIGIT, FUNDC2, WBP11, NSUN3, CLDN10, ZNF791, OR52N5, ZNF518A, BANF2, PINX1, OR5F1, OR10J1, EBLN1,
RNASE11, BAAT, EEF1B2, NDUFS1, KCMF1, GATB, TDO2, HTR3E, OR10AG1, LY6E, STRIT1, SPATA31G1, H4C7, DCD, CCDC180, LAG3, SART1, SULT1B1, MAP4K2, NSG1, EEF1AKMT3, COMMD3-BMI1, ATP5PB, CPAMD8, TMEM225B,
SEC22B, RFC3, ADIPOR2, SBDS, MPZ, GNAT3, ABHD12B, MAGEB10, LCE1B, IGF1, GZMH, CCL26, ZNF816-ZNF321P, ZNF816, HHLA2, TMC5, CABCOCO1, NTS, SLCO1A2, PHOSPHO2, CFAP210, RND3, TBPL2, PKN2, FSBP,
WDR12, KRT40, MROH2B, C1QBP, PHF3, OR5M11, SLC15A5, HSDL2, ERBIN, MARCHF2, CMKLR2, LINC02268, TSKU, INSYN2B, P2RY10, NANOS3, ARL14EPL, CCR2, GCNT7, AGXT, CLK4, GGPS1, OR8K3, GABRA2, XRRA1,
CD300LD, SMOX, AGMO, PLEKHA5, IL25, MS4A15, MACROH2A2, CRNKL1, ACSM4, C2CD4A, CCDC47, OR6T1, FRMPD2, ANKS1B, CCNG2, ZFP1, PRPS1L1, GZMA, GPRC6A, UBE2Q2, PRR32, UTRN, ALG5, GLTPD2, SURF6,
ZNF684, IGFLR1, DRC10, FBXO38, OR10G4, RASSF9, ARPC5, GABRR3, RSL24D1, DDX24, SREK1IP1, KLHL24, IFI27L1, HBQ1, CKAP2L, OR1S2, OR52E8, OR4F29, OR4F21, OR4F16, ZNF225, NOX3, STMN2, SMR3A, MED13,
SLC35D4, RGS7BP, HOMER2, SLC16A12, OR2T35, ARMCX5-GPRASP2, PCNX4, PCDHA9, KRTAP19-8, NUP107, SLC6A20, PHF8, NUTM1, IFT74, MARK1, RXFP1, IQCF3, ST18, GPR149, GFM2, ITLN1, CDK16, IFT172, ZNF207, MED24,
WASHC3, RIPOR2, BICRA, EPYC, PCDHGA11, HMGXB3, COX7A2, PEX11G, TLE3, OR51B4, EXOSC3, UBASH3A, FLG2, UBE2Z, AGL, SCN10A, COPS5, DUSP12, MINDY4, ALDH9A1, MICU3, CA1, MAPKAP1, KNTC1, SCGB2A1,
OR2T6, SCD, NBDY, PSD4, SSB, CYGB, NUGGC, LUM, ABCG2, IFI16, PM20D1, ARF6, PHF14, NOX5, PITRM1, CFHR5, CLDN17, OR4M2B, OPN3, SIL1, RPP30, SRGAP1, OTOP3, WFDC1, CCDC88B,
SYNDIG1, SULT1A1, SULT1A2, SRRD, ZIM3, TXLNG, PCDHA5, TRIM77, DNPH1, SPDL1, RAB27A, PDP2, CERK, P2RY13, FRAT1, MCAT, TMEM102, BABAM1, TMIGD2, PUS1, LDLRAD4, PAIP2, ZNF394, JAM2, GALP,
LEP, CAMSAP3, CDK12, RFTN2, F7, SIGLECL1, AP5S1, PIGB, ZNF92, PYDC1, AXDND1, NR1I3, TMEM238, GSC, PIGBOS1, ITPR3, PACSIN1, DAD1, REP15, RAB37, RPL28, YIPF4, FZR1, PSPN, ENTREP1,
FAM246C, CTTNBP2NL, NIPSNAP2, FAT1, ARMCX3, KAT14, IL33, MOB1A, CRACD, PCDHA11, DIABLO, SLC25A15, IL17F, IGFBP5, DNAJB13, MLH3, MDFI, IL6, MYH10, HTR3C, OLR1, KLF7, TRIM43B, TK1, BRSK1,
BMPR1A, NECTIN3, OR10A4, NR3C1, TRIM6-TRIM34, NAA40, HSPB8, MAGED1, ANTXRL, ROPN1, GSDMC, PDPK1, ZC3HAV1, IFNA13, TUBGCP4, PDGFD, OR13C9, ACSL3, SHQ1, SPRED1, TMEM242, TECTB, LDHC, SDF2, TNK1,
SUPT6H, FBLN5, SHROOM3, PCDHGB4, AP1S2, LMNTD1, SAMD9, HADHB, PRR5L, PTPRZ1, LNPEP, DGKQ, IDUA, FOXG1, LIPM, RGPD8, PKD1L3, DNASE2B, ARFIP1, CASD1, DNTT, SRRM5, CNBD1, CARD6, CPB2,
ELMO2, ZNF287, TNFAIP6, SLC2A9, CDH18, ZNF275, ARSH, MYOF, E2F4, SUPV3L1, ARL9, TTC17, PARL, OR56B1, PLEKHM2, KATNA1, GTF2I, TIA1, H2AC11, WDHD1, FAM228A, CD69, PCDHGC3, WWC1, SARM1,
RTN4IP1, ARPC4-TTLL3, MMAB, RNF19A, PPFIBP1, CRISP1, CCR3, CLDN25, IL18R1, SLC26A3, TUBAL3, COL4A1, DCBLD1, CYP2E1, MRPL15, OR5L1, KIR2DS2, OR4C45, CNTN6, ITPRID1, PCDHB7, TMPRSS11E, CUL1, HEBP1, EXO1,
IARS2, KRTAP5-3, TAS2R60, GARIN2, KIR2DS4, PIF1, CHIA, OR4X1, SPINK14, CAPNS2, ZBTB33, PNLIP, ACSM3, CD53, CDC42SE2, YAP1, SLC25A37, PHGDH, ZNF396, OR5AS1, SGTB, NPRL3, CRB1, TRMT9B, H2AC4,
ZNF677, GGACT, TNFSF13B, SLC4A5, CD163L1, CXXC4, CYB5R4, SPICP3, KRTAP20-3, OR2T2, ZNF221, IRF2-DT, MAML1, PF4V1, ARL8B, FKBP3, TRRAP, CR1, TAS2R9, LELP1, POU6F2, ABCC11, UMOD, POLR3K, MSI2,
FOXN3, RRP8, KRTAP9-6, PAX4, REG1B, FAM227A, CBY1, XPOT, COL17A1, YY1, TUBG1, SCYGR6, ZNF585A, NOBOX, CIDEC, ETS1, GNL3, MS4A4A, LYRM7, FHIP2B, PRTG, PTPRK, MSANTD3-TMEFF1, GSTA3, ZP2,
OR4C12, IFNW1, MRPS27, HADH, FASTKD3, TIE1, NRF1, METTL9, CCDC66, ADAMTS19, TRARG1, OR5AP2, EDDM3B, IDO2, FER, SCG2, ING3, PHLPP1, AMY1B, KRTAP2-3, LIMS3, HSFX3, CEP170, KRTAP9-3, OR2T33,
BCL6, ZFAND2B, NFE2L3, FCAR, B3GALT2, OR13C5, SMIM10L2B, LIPF, SPRR2D, FCRLB, CHI3L1, BPY2C, GP2, CABIN1, NXPE4, MYH1, H3C13, COQ3, MAGEA4, SLTM, SPRR3, GRIPAP1, ZNF655, CYP2D7, DCAF11,
ZFY, NPIPB3, NPIPB4, JCAD, OR13C3, STK17B, CCDC169-SOHLH2, XAF1, OR8B4, CLDN20, RAD9B, IRAK3, ABCA9, NPVF, CNTD1, AASDH, UBC, COA3, GYPC, PCCA, SPRY3, RHOJ, GNG10, RIT2, RBL1,
ADGRF1, CCNC, SCG5, CDA, KLF12, IRAG1, OR8G3, OR5D3, OR5B2, OLIG1, AMY1C, AMY1A, MINAR1, GARIN1B, OR4S1, OR8I2, OR2M2, ITLN2, GINM1, LRCH2, ESCO2, TPD52L1, BRIP1, GDI1, CHI3L2,
SPANXN3, GPR42, OR52I1, TNFRSF10B, AARS2, ZNF501, TRHDE, TFF3, ZNF595, CYP2S1, SUMO4, GP5, PIAS2, ZNF664, LACC1, SPINK1, NPNT, EIF2S3B, BLID, LPAR4, FUT8, TXLNB, KLRC2, TOE1, OR5T2,
NXPE1, MSGN1, OR14J1, CRY2, CNN1, UGT2B28, A4GNT, ZNF474, CASP8, LEAP2, TNNC2, ZNF475, KCNJ5, PRDM13, KCNK2, ASGR2, RNF11, ZDBF2, FAABTP, PCDHGA7, SCAF8, FAHD2A, TSPAN6, ZNF525, LYZ,
SOAT1, ARMH2, DCPS, ZC2HC1A, ATG14, DUSP11, FIP1L1, OR10H2, CLPSL2, CYP4X1, TFG, PLA2G4A, IL36RN, OR12D2, DCDC1, PLD2, HAPLN2, ASXL3, FBXO25, OPALIN, MAML2, HLA-DQA2, MTRF1, OR7G2, NIPSNAP1,
FAM117B, PSMA7, CYP4A22, NKTR, ASB14, DPEP2, TRIM16, EGFL7, ADAMTS5, LYRM1, LIPG, IFI27L2, OASL, CALCB, L3MBTL1, SPRR2E, SEPTIN8, OPRPN, PSKH1, OR2A42, OR2J1, NPIPB8, CLEC6A, SPATA17, HSD17B13,
SLC13A3, DAZ2, DAZ4, STEAP1, CTTNBP2, BRMS1L, PDS5B, CCDC190, DIDO1, GCSAML, GTF3C6, CARD14, RABEPK, EEIG2, KRTAP15-1, PLEKHM3, DUS4L, TIAM2, SEPHS1, TYR, PRAMEF8, TEX19, CLEC9A, XKR7, NDRG4,
SLCO1B3-SLCO1B7, PZP, RAB19, HINT3, SPATA31D1, NTAQ1, SLC35F4, ADAM2, ANGPTL7, OTX2, OR4P4, ZNF451, HRH4, KHDRBS1, MINAR2, GNAO1, TRIM51G, ECEL1, TMEM25, LY6S-AS1, NMS, ATXN7L1, CYP2C9, MB, EPHA3,
UGT2B11, NOD2, ATP6AP2, MOV10L1, CCDC88C, REELD1, CIMIP7, YJU2, SCUBE2, TEKT5, PRAMEF14, FSTL5, ZNF594, PRAMEF13, ASNS, FNIP1, CYP2C19, CRISPLD1, PPIAL4A, XPO7, TSPAN32, SMUG1, CP, UBXN10, OR2A7,
ARPC2, CEP97, MMP2, TMEM268, MPP3, HPGD, LDLRAP1, CXXC1, ST3GAL4, TBC1D31, CENPVL1, DDX60, OR4N4, OR4N4C, SPTA1, RHBDD1, PLSCR5, CEP85L, EMB, SPIRE2, OR6P1, BRDT, EBF1, BAG3, SLC19A1,
CDR2, TERF1, PFDN4, SENP6, TFF2, IL26, BIVM-ERCC5, BIVM, POGLUT2, PCP4, EPB41L4A, DORIP1, ZNF133, TMEM219, HSD3B2, NALF1, NPIPB11, GMCL1, AGAP9, DNAH11, FFAR2, NT5C3A, FXR1, DCTN2, ANTXR1,
FOXP1, OTOL1, GLIS3, SDHAF3, FGGY, CLDN12, HEMK2, FNIP2, ALDH8A1, TIMM8A, FSIP2, TYRP1, GREM2, SOSTDC1, EVX1, NLRP4, IL23A, SLC10A5, THAP6, UGT2A1, SLFNL1, HAT1, C1D, DPH2, OR11A1,
SSR1, NPL, METTL1, ANO6, RAD17, ACOD1, SERPINB5, AKR1B10, SUCO, OR5A2, RAB21, GLRA3, MARCHF10, DDX59-AS1, TSPY10, CCNE1, IRAK1BP1, COPS2, AGA, ROCK1, SERPINA9, TYMS, PCDHGA2, PRKACB, FICD,
OR2T11, RIOK2, CFC1, PGAP4, NSRP1, DSC3, ODF1, TAS2R42, PRR5, SSU72L2, SSU72L1, SSU72L4, PLIN1, PATE1, TCF20, ITGA10, OR10Z1, AGR2, PLAC9, VNN2, SLC7A8, DCPH1, PCDHB9, ZBTB10, ATP2B4,
KRTAP13-3, PRKAB1, P4HA3, DIO2, SNCAIP, RTRAF, MACIR, G6PC1, TMPRSS11A, ADAM28, GOLGA6L9, USP9X, FCF1, HLA-DRB1, AREL1, CTR9, RBM33-DT, CHST12, SDE2, OR14I1, TAS2R30, BNIP3L, CDR2L, JMY, TRIM49D2,
MMP14, HCLS1, ARPP19, WDR26, NDUFA5, AGTR2, PIMREG, SARAF, DYNLT5, GMPS, DNAJA4, TMC1, SEC24B, CRLS1, OR1E2, KAT7, PDE6H, CCDC126, GHITM, MRPL44, RBP1, C1QTNF3, METTL3, CNIH1, VN1R4,
MCCC2, TGIF2, CFAP36, ITGB5, KCTD16, ABCD3, DNAJC6, SLC38A3, MSTN, ANGPTL3, GSTA1, OR2L3, TAS2R16, ITGA6, FGF23, SLC31A1, WASHC4, DMRTB1, FAM216A, SAMSN1, PCDHGA3, KPNA2, PATJ, TMOD4, CTNNA3,
TTC1, ABHD16A, ATOSB, MSMO1, LCE1E, KCNU1, GYS2, BUB1, COLGALT1, HFE, DEFB114, DDR1, OR2L2, TMEM45A, ZNF843, NCBP2, NCBP2AS2, CFP, PLEKHB1, SLC26A4, NUBP2, RPL14, SUGT1, CNEP1R1, ZNF681,
DNAJB6, LPA, CAPN6, TOB2, VRK2, BAALC, LARS1, MRPS9, FZD9, ZNF215, PTDSS1, ZNF623, BRINP2, PNISR, TM4SF1, NAB1, CFHR2, OR8J1, CD48, ZNG1C, TMEM139, DDI1, TRIM2, AOAH, NUDC,
PTPN22, LYG2, TMPO, PLOD1, NOP56, RNF148, STAG2, ADCYAP1, CHD8, ZNF354A, TAL2, CCDC141, OR1A1, UCP2, VIT, TEK, CELA2A, PBRM1, F5, H2BW1, RNF103-CHMP3, CFDP1, UGT2B17, TMEM273, MRPS11,
MRPL46, TRIM55, LYZL6, KLHL23, POLK, OTX1, DNALI1, ENPP5, XRN2, FYB2, CAPZA2, CIBAR1, F13B, ACBD7, KRTAP4-3, SWT1, ZNG1B, ANKRD34C, ENAM, CCDC73, CHMP2B, ETNK1, ARHGAP11B, LRRC57, CHAMP1,
THUMPD2, ACMSD, NHLRC2, MRFAP1L2, OR7E24, MSANTD4, ECT2L, ERICH2, GSTK1, PRKAR1A, LRRC63, VEPH1, DMTF1, SASH1, KDM4E, CA6, RIN3, STPG4, LMOD1, ZNF212, GMIP, ZNF487, TCAIM, PTAFR, HGD,
SLC35G3, USP25, CCKAR, GRXCR1, EPCIP, BCOR, NANOGNB, IL13RA1, CHAF1B, TACR1, BCL2L15, WDR76, AKIRIN1, ZBTB3, MNDA, RPS21, LONP2, TSHB, BTAF1, GIGYF2, SEPTIN14, CTLA4, CSNK2A3, ADAMTS6, SNRPA1,
OR5H14, DDX39B, TRPM6, OR6S1, OR8G5, CHUK, ADTRP, DAZL, MAOA, GOLT1A, ZNF486, CENPF, RGL4, MT1HL1, CCNB1, CD40LG, ETFRF1, DNAI7, PPP4R3C, FERRY3, CENPH, SNTN, CLN6, LGALS16, ABCB11,
DYNC1I2, MGME1, ELMOD2, ATMIN, ZNF800, COMMD2, RESF1, ATP10A, COLQ, GALNTL6, CCDC27, NREP, SLC24A5, CGGBP1, TTF2, KAT2B, SMCO3, SWSAP1, SKAP1, UEVLD, HLA-DRB5, FXYD6-FXYD2, MISFA, MRPL43, POTEF,
MYOM3, TAFA3, ARHGEF6, NEUROD6, SLC39A9, IMPG1, USP11, TACO1, HOOK3, IL13RA2, PDGFRL, ANXA1, EVI5, UBE2B, RAPSN, CDKL3, OR9I1, ERICH6B, RPL29, LRRC39, FMNL1-AS1, EIF5AL1, TEAD3, KIF24, ACACB,
IZUMO1R, HLA-DOA, SPATA7, MYO1B, PDZK1, OR5L2, P2RX2, MBD3L2, SNRPD2, ANXA2, FCGR3B, QPCTL, CD1C, UBE2D1, NBPF4, FXYD1, CSNK2A2, MYEF2, SLC12A1, ABI2, NACA, GABRR2, MKRN3, ARHGEF2, RNF220,
ANKRD45, FRG2B, MPG, PPP1R2, OR5AR1, FRG2, ZNF589, LGSN, TXN2, TRAPPC3, SAP30BP, OR2W1, OR6C68, NUFIP2, TMSB10, RGS8, HDAC8, DDX27, KYNU, MILR1, DPP10, OR4F15, USP20, BICRAL, RBM15,
USP32, CBLN2, OR4D2, NRP2, SERPINA3, SLAIN2, NKAPL, MBL2, MRPL39, OR9G9, PIGC, NGLY1, KRTAP5-11, TRMO, MDFIC, P2RY14, TMED6, JPH3, TRAF1, TAX1BP1, LRRN4CL, NFIB, SBSPON, PLXNC1, BOLA3,
GUCY1A1, DYNC2LI1, ELMOD3, DPH3, NUFIP1, ETF1, GPALPP1, BDKRB1, ANKRD42-DT, SH2D1A, RPA3, FUT1, TP53RK, FGF21, ARRDC2, CSPP1, SLC44A5, RPTOR, PAICS, RAB43, ZNF280C, EYA4, ACVR1B, NHSL2, TMSB15C,
RSF1, NANOG, GDPD1, TRAPPC2L, SENP2, ZNF705B, ELOA2, CACNA1S, ZNF782, PM20D2, DLGAP5, PHYH, HSPA4L, CTXN2, COPS6, MUC15, OR4A16, CTAGE15, SOX30, SENP7, NMUR2, OR1L6, PTGER2, NAA16, SLC22A15,
ZNF770, L1TD1, HTR3B, NFILZ, ATP11C, OR2A12, SAMD15, HLA-A, CCDC171, TAAR8, MS4A8, KRTAP9-8, CCM2L, TMEM144, HIF1AN, IVD, SPCS2, PSMB5, SF3B5, RRM2, TPCN1, ABCB4, MRPL13, MRPL19, ARSI,
TAS2R1, CCT8, TCF7L2, TIRAP, TRIP4, SLC22A10, PCLAF, NEK4, PRRG1, HRNR, HLA-G, CHST2, KLHL12, GTF2H1, GDPD4, NMUR1, HPS5, DDI2, TFDP2, RANBP10, NOTO, SLC6A18, ACE2, TMEM192, FCRL1,
A2M, GBP5, OR5M8, TPO, SSBP3, IGSF1, HELT, TIPRL, FUT5, NBEAL1, SPON1, WNT8B, GCC1, WWTR1, MTERF2, TUBB8, SLC25A48, SLC35G6, CDK1, UBL4B, STMN4, TMEM119, LRIG3, RNASE9, OR5M1,
PPY, USP33, QPCT, C1QTNF9, CALHM6, RABL3, GTF2E1, DHDDS, CPE, FTSJ1, TCEAL1, GYPB, ZSWIM5, CDH26, SEC22A, ZNF320, NANOS1, CLRN3, STARD10, AMELX, SYCP2, FAM217B, STING1, HLA-DQB2, ZNF410,
CCDC186, EDNRB, KEL, LYZL2, MED12L, DRG2, OR4C3, ZFYVE1, ACP3, SLF1, TPD52L2, DAPL1, PHF6, ZBTB8A, CNDP2, TRAT1, SLC25A44, PCDHB8, PLN, SEM1, SLC17A6, ENTPD3, ADAM29, OR51A4, SLC35G4,
RHOBTB2, SLC22A24, HOGA1, KBTBD12, CDH15, OR1M1, NIM1K, PRNP, EPCAM, COL6A5, ISL2, CNTLN, PLET1, ZNF783, UBL7, GPR12, ZNF365, GRAP2, LANCL1, CDKAL1, SMCO1, TSHZ2, ZNF184, MORN3, PLCH2,
PRMT6, SIX3, RNASEH1, NOP10, CYYR1, ASIC5, HEY1, SLC7A11, DMAC2, LCOR, TSC22D2, MS4A4E, ZCCHC4, DEPTOR, EEF1AKMT1, SRSF11, LRRC40, OR13D1, TAC1, TM9SF4, GNB5, RAVER2, GEN1, SENP5, EHHADH,
SPART, HIVEP2, USP17L7, HLA-DOB, AS3MT, ZBTB41, SPARCL1, DDX17, WDR17, RGSL1, SIRPG, KLC1, ZNF83, MRAS, TBC1D19, MS4A12, EGFL6, FMO4, PARVB, CYP27A1, KCTD6, CDC42, ITPRIP, PROX1, CLEC5A,
COPS8, NAT8, KLB, GPC2, PDCD1LG2, STAG3, GABRA5, SAC3D1, HSBP1, TRIML1, N4BP2L2, SLC25A31, KRTAP19-3, SPAG1, MAP1LC3C, SLC22A25, SLC17A3, ANKRD20A1, YTHDF2, SLC27A2, ACTR3, BRCA2, SNAP23, APEX1, ZNF106,
CD1E, RBM11, WEE2, CLDN24, ZAR1L, ASIC2, SLC22A8, IMPG2, DENND11, SPATA31F3, KIFAP3, ZNF80, LOXL1, PTK7, RABGAP1L, OR10C1, TMEM50B, KRTAP12-3, FRA10AC1, SPINK9, GPRC5C, AOC1, SPINT4, TERF2IP, HTATSF1
